Organism: Homo sapiens
Source: miEAA, NPInter precursor

microRNAs (3):
- hsa-mir-122
- hsa-mir-24-1
- hsa-mir-320a

microRNA set: PRKAB1
